GO term: sulfur compound metabolic process
Species: Candidozyma auris
Database: Gene Ontology annotations
Description: The chemical reactions and pathways involving the nonmetallic element sulfur or compounds that contain sulfur, such as the amino acids methionine and cysteine or the tripeptide glutathione.
Identifier: GO:0006790
Synonyms: sulfur metabolism; sulphur metabolic process; sulphur metabolism
Parent terms: is a metabolic process
Child terms with annotated genes: sulfur amino acid metabolic process (19); sulfate assimilation (7); acyl-CoA metabolic process (12); glutathione metabolic process (5); biotin metabolic process (1); lipoate metabolic process (3); coenzyme A metabolic process (4); thiamine-containing compound metabolic process (6); sulfur compound biosynthetic process (32); S-adenosylmethionine metabolic process (3)
Aspect: biological process
Evidence codes: IEA electronic annotation

Genes annotated directly (2):
- CJI97_002459: acts upstream of or within, IEA
- B9J08_001798: acts upstream of or within, IEA

Further genes annotated to more specific terms (56):
- B9J08_005428
- CJI97_002545
- CJI97_004834
- B9J08_003187
- B9J08_003742
- B9J08_003365
- CJI97_003440
- CJI97_000624
- CJI97_004350
- B9J08_003186
- CJI97_001895
- CJI97_000409
- B9J08_001422
- CJI97_005081
- B9J08_001578
- B9J08_004500
- B9J08_000409
- CJI97_003892
- CJI97_004595
- B9J08_002995
- B9J08_005518
- CJI97_001137
- CJI97_001665
- B9J08_002351
- CJI97_002332
- CJI97_001705
- B9J08_001489
- B9J08_003998
- CJI97_004749
- B9J08_002708
- B9J08_000058
- CJI97_001182
- B9J08_002531
- CJI97_004530
- CJI97_000669
- CJI97_005391
- CJI97_004586
- B9J08_004450
- B9J08_003185
- B9J08_000668
- CJI97_003066
- B9J08_000820
- B9J08_003252
- B9J08_001645
- B9J08_001266
- B9J08_000543
- CJI97_001401
- HMG1 (hydroxymethylglutaryl-CoA reductase (NADPH) HMG1)
- CJI97_003299
- MET6 (5-methyltetrahydropteroyltriglutamate-homocysteine S-methyltransferase)
- B9J08_002098
- CJI97_003816
- CJI97_003307
- CJI97_004025
- B9J08_003514
- CJI97_003836
